Organism: Mus musculus
Source: Mouse Genome Informatics, Mammalian Phenotype annotations of single-gene genotypes

Genes whose perturbation gives this phenotype (23):
- Drd2 (dopamine receptor D2): Drd2<tm1Ebo>/Drd2<tm1Ebo> PMID:11069974
- Naip1 (NLR family, apoptosis inhibitory protein 1): Naip1<tm1Aem>/Naip1<tm1Aem> PMID:10681452
- Gclm (glutamate-cysteine ligase, modifier subunit): Gclm<tm1Tjka>/Gclm<tm1Tjka> PMID:17000861; Gclm<tm1Tjka>/Gclm<tm1Tjka> PMID:17804861
- Hyou1 (hypoxia up-regulated 1): Hyou1<tm1Oga>/Hyou1<+> PMID:11714735
- Npas4 (neuronal PAS domain protein 4): Npas4<tm1Ooe>/Npas4<tm1Ooe> PMID:19001414
- Ptgs2 (prostaglandin-endoperoxide synthase 2): Ptgs2<tm1Unc>/Ptgs2<tm1Unc> PMID:18355636
- Lynx1 (Ly6/neurotoxin 1): Lynx1<tm1Htz>/Lynx1<tm1Htz> PMID:16950157
- Akt3 (Akt serine/threonine kinase 3): Akt3<tm1Hem>/Akt3<tm1Hem> PMID:15930105
- Setx (senataxin): Setx<tm1.1Als>/Setx<+> PMID:29725819
- Psen1 (presenilin 1): Psen1<tm1Mpm>/Psen1<tm1Mpm> PMID:9883847
- Htra2 (HtrA serine peptidase 2): Htra2<tm1Jdo>/Htra2<tm1Jdo> PMID:15509788
- Hnrnpab (heterogeneous nuclear ribonucleoprotein A/B): Hnrnpab<Gt(AV0462)Wtsi>/Hnrnpab<Gt(AV0462)Wtsi> PMID:22332140
- Tmem175 (transmembrane protein 175): Tmem175<em1Dren>/Tmem175<em1Dren> PMID:33505021; Tmem175<em3Dren>/Tmem175<em3Dren> PMID:33505021; Tmem175<em3Dren>/Tmem175<+> PMID:33505021
- Il10 (interleukin 10): Il10<tm1Cgn>/Il10<tm1Cgn> PMID:10947805
- Lancl1 (LanC (bacterial lantibiotic synthetase component C)-like 1): Lancl1<tm1.1Pfw>/Lancl1<tm1.1Pfw> PMID:25158856
- Rps6ka5 (ribosomal protein S6 kinase A5): Rps6ka5<tm1Jsca>/Rps6ka5<tm1Jsca> PMID:21493629
- Gal (galanin and GMAP prepropeptide): Gal<tm1Wyn>/Gal<tm1Wyn> PMID:15041741
- Hpca (hippocalcin): Hpca<tm1Toho>/Hpca<tm1Toho> PMID:15607944
- Nos3 (nitric oxide synthase 3, endothelial cell): Nos3<tm1Plh>/Nos3<tm1Plh> PMID:8667023
- Cnr1 (cannabinoid receptor 1): Cnr1<tm1Map>/Cnr1<tm1Map> PMID:12427832
- Cast (calpastatin): Cast<tm1Tcs>/Cast<tm1Tcs> PMID:15691848
- Ogg1 (8-oxoguanine DNA-glycosylase 1): Ogg1<tm1Yun>/Ogg1<tm1Yun> PMID:23143307
- Gria2 (glutamate receptor, ionotropic, AMPA2 (alpha 2)): Gria2<tm1Rod>/Gria2<tm1Rod> PMID:16042312; Gria2<tm1Rod>/Gria2<+> PMID:16042312

Further genes annotated to more specific terms (12):
- Mir425 (microRNA 425)
- Slc22a3 (solute carrier family 22 (organic cation transporter), member 3)
- Slc18a2 (solute carrier family 18 (vesicular monoamine), member 2)
- Park7 (Parkinson disease (autosomal recessive, early onset) 7)
- Adcyap1 (adenylate cyclase activating polypeptide 1)
- Cx3cl1 (C-X3-C motif chemokine ligand 1)
- Il6 (interleukin 6)
- Ndfip1 (Nedd4 family interacting protein 1)
- Ntrk2 (neurotrophic tyrosine kinase, receptor, type 2)
- Grn (granulin)
- Cx3cr1 (C-X3-C motif chemokine receptor 1)
- Ucp2 (uncoupling protein 2 (mitochondrial, proton carrier))

Phenotype: increased susceptibility to neuronal excitotoxicity
greater than normal amount of neuronal cell death following exposure to a neurotoxic compound, such as kainate-induced neuronal cell death mediated via a glutamate excitotoxic process
Identifier: MP:0008235
Synonyms: decreased resistance to neuronal excitotoxicity; increased susceptibility to neurotoxicity-induced cell death
Parent terms: is a increased neuron apoptosis; is a increased physiological sensitivity to xenobiotic
Child terms with annotated genes: increased susceptibility to dopaminergic neuron neurotoxicity (13)
